Gene set: Auranofin +atorva log2fold more 0.5 differential expresses genes
Species: Homo sapiens
Database: Enrichr library Enrichr Users Contributed Lists 2020
Set type: gene lists contributed by users
Resource: https://maayanlab.cloud/Enrichr

Genes (880):
DOCK8, IDH3G, ETFDH, C5AR1, CCR5, SGPL1, LPIN1, PTPRC, VWA8, CD36, GRAMD1B, MRPS2, PSG1, MTERF2, COQ9, YWHAG, UQCRFS1, LDHA, SLC25A25, ATPAF2, LCP1, PTGER3, ENTPD4, CD180, SULT1A2,
UQCC1, PTCD3, GANC, PAFAH2, CHCHD10, GYS2, RETREG1, CHST11, SOD2, MCRIP2, SH2B2, GFM2, LCP2, PPA1, ACOT11, CSRP3, ALDH6A1, ACTN2, LDHB, FCGR2C, ACAT1, ITGA6, PTGES2, RGS2, LPL,
SEMA3G, CD300LG, PCSK6, ACOX1, CYB5B, SUPV3L1, CLUH, LEO1, TXNRD2, ETFBKMT, DHRS7B, ACADS, PEX13, IRS2, MKNK2, CLSTN3, NOL3, ACADM, CD163, ACACA, ETFRF1, AKAP7, GRK3, CYC1, PCCA,
FOXRED1, FCGR2B, FCGR2A, MYO5A, THRSP, CNNM2, HMGCS1, SPOCK2, ALDH4A1, AQP7, BSCL2, MRAP, PANK1, CHP2, ABHD17C, FES, CCL8, G3BP2, SLC25A33, PKN1, PLIN5, GCSH, SLC25A46, PLPP6, STAT1,
UQCRC1, C4B_2, SLC25A52, LETMD1, MCCC1, AKAP1, FASN, SULT1A4, PLA2G7, ACOT2, NFS1, ACADL, MRPL39, ME3, FASTKD1, TNFSF13, H6PD, ENO3, CLPX, IDH3B, CD300LD, NDUFB5, HCCS, PGD, NUDT19,
ETFB, LGALS12, GPD2, GPIHBP1, TNNC1, TMEM106B, GPT, NCKAP1L, MDH1, ACSF3, SIK1, WIPI2, FABP3, PLXNA1, AMPD3, SLC27A1, KCNK3, SLC1A3, CYB5D2, ITGAM, FAHD1, CDK18, ABHD5, GYPC, MLXIPL,
FLT1, DGAT2, SLC27A2, CAT, STAP2, GALNT15, PEX6, MMP12, THEMIS2, PHOSPHO1, S100B, MGST1, IDE, UCK1, SLC1A5, FLAD1, NDUFAB1, BIN2, ATP1A2, LYVE1, TSPAN12, PTK2B, ADGRE1, GALM, KLHL2,
PSG6, CENPA, MKKS, PRXL2A, EIF4E3, FMO1, DGAT1, CRLS1, ACSL5, DEPTOR, MFN2, TMEM70, DECR1, CD5L, OSBPL8, STAT5A, BCL2L13, DOK2, ETV3, SCO1, HADH, ASPG, GUCD1, NTRK2, MYO10,
ISM1, ECH1, AS3MT, IFI27, POLN, ARL6IP1, ENPP2, GFPT2, GATB, ACAT2, SDHB, TRIT1, ALDH1L1, POR, N4BP2L1, JADE1, DLST, OGDH, PPP2R3A, ZC3H12A, LAPTM5, SIK2, SLAMF7, TXLNG, VGLL4,
ELMOD3, CEACAM7, MBP, TMEM106A, IVNS1ABP, SLC25A20, CCR2, PTAFR, AFG3L2, ESRRA, PGAM2, TMEM143, GPAT4, PPP1R1A, GOLM1, PNPLA3, CFD, CS, CD38, DLC1, FBXO31, NT5E, CMA1, FASTKD4, HK3,
ELMOD2, PFKFB1, SCN7A, MIGA2, MSR1, CYBB, FKBP5, SLC39A10, C4A, GPC1, CPA3, S1PR1, DLD, RASD1, HAUS2, PLIN1, NAA30, SEMA4A, ST3GAL5, MGLL, MPEG1, QRSL1, PLAAT3, AK2, CEP68,
TSPAN18, PGAM1, ABCD3, SC5D, JAK3, MIMS1, AGPAT2, YARS2, CIDEA, GRSF1, VPS13C, TMEM267, TRIM25, PDK2, PRDX3, ACACB, SLC25A34, SLC25A35, MCCC2, ADGRD1, SUCLA2, SLC25A44, SLC36A2, MTCH2, MDH2,
OPLAH, MAN2A1, ISCA1, FBXO21, ABCB8, GOT1, NDUFS1, PANK3, LMAN2L, PCK1, FRZB, TST, AMACR, CKM, PPP2R1B, TCIM, ATP1B1, ACSL3, RGCC, SOWAHC, CDKN1A, JAK1, GCDH, RASSF2, HIBADH,
C1RL, G0S2, SYK, MRPL46, CHCHD3, RAB3IP, MRPL12, PIM1, SEPHS2, INPP5D, LHFPL2, MYL1, TNNT2, LRPPRC, HSD17B4, LPGAT1, HSDL2, USP28, ACO2, COX5A, ANKRD13C, STARD7, SDHD, MMAA, MTIF3,
IL7R, TUBA4A, PXMP2, MTM1, NAMPT, VEGFA, MB, TBC1D13, CEACAM6, UBXN2A, EMILIN2, LIPA, UQCRC2, MCAT, ACADSB, ANKRD1, COASY, ATP5PB, FFAR4, RALGDS, OSBPL11, C7, SCAMP5, MMP19, COQ5,
IFIH1, PON1, STAMBPL1, KYAT1, DUSP10, OXSM, HSPD1, HEMK1, GHR, TUFM, PDE3B, TECPR1, NSUN4, RAP1GAP, ATG4C, ARHGAP30, FAM111A, MYO1F, FITM2, IFI27L2, HACD2, SLC8A1, ADCY3, GPHN, CHID1,
TAB1, CDO1, NR4A3, ENTPD5, ADIPOQ, FNIP2, PPIF, LACTB2, PIK3AP1, OXNAD1, SH3BP5, POPDC2, GNAO1, SULT1A1, PDE4D, ATP6V1B2, SREBF1, IL10RB, MYO7A, GLUL, SFXN1, CMTM4, SUOX, STEAP4, TTC38,
PHYH, PSG4, HSP90B1, CD48, CEP85, SLC25A42, NDUFA10, SLC22A3, RMDN3, CLASP1, PALMD, HSPA4L, GMFB, CD300LF, RETSAT, CHPT1, PLBD1, SORBS1, EEPD1, BNIP3, TMEM37, TOB1, RHOU, APBB1IP, ISOC1,
ARHGAP25, PAOX, COA5, HSD17B12, MTO1, INSIG1, ALCAM, AFG1L, ASPA, NADK2, UNC45B, ANGPTL4, ENC1, COQ3, TRAP1, EDNRB, PDE1B, TMED5, TMOD1, PGM1, IMPA2, PRELID3B, ZBTB7B, ARFGEF2, OPA1,
TMEM135, IMMT, ADAMTS15, LRRC20, GPNMB, CLIC5, MTX2, COL2A1, BCKDHA, PSG3, PROCA1, PFKL, PCDHGC3, RMDN1, AGPAT3, PPARG, SLC4A4, TFB2M, LIPE, ACSF2, AIFM1, OTOP1, MMD, EEF1A2, ECI1,
GYS1, NDUFS4, RPE, ABCG1, ACSM3, AIFM2, PAPSS2, PDP2, ACADVL, COL8A1, MLYCD, PARVB, PLIN4, PDK4, HADHA, CEACAM5, MYOZ2, DDO, TYSND1, LDAH, PYGL, CCDC47, PPP1R3B, ACOT1, PNP,
NABP1, ADTRP, IGFBP3, PTPRG, ABCB7, MYH6, MTFP1, SDHC, AREL1, NLN, SLC35B4, COX7A1, EVI2B, MMAB, PRKAR2B, ADHFE1, CCNG1, MIDN, FABP4, RASSF4, GBE1, HSP90B2P, AACS, ADGRL4, KYAT3,
CMPK1, MTHFD2, IRAK3, SLCO2B1, AQP7B, GMNN, NDUFAF4, ATP2A2, DGLUCY, COX6A2, RNF128, EGLN3, CARNMT1, MUL1, GNPAT, TMEM201, ACSS3, CD53, TCAIM, GCOM1, SIPA1L1, TMEM100, TIMP4, RIOX2, MSRB2,
SRL, SCARB1, ECHS1, TCN2, NADK, SLC43A2, SLC2A4, NUDT7, HPR, SLC22A5, TTYH2, NR1H3, IGSF6, LONP1, ZDHHC5, GALC, COQ10A, CBR4, AGL, PPP2R5A, RTN4IP1, SLC25A26, ENTPD6, GTF2H3, PTCD2,
AP3S1, ATP6V0D2, EPHX2, TMEM69, CPT1B, CTSC, BAIAP2, LAMB1, PPP1R3C, BCAT2, KDR, ELOVL3, AGMO, TIPARP, PEX11A, IMMP2L, SIRPA, PSG7, COQ8A, SULT1A3, CRAT, ORM1, STARD10, GMPR, SLC25A51,
AP1B1, PDK1, SNX10, SLC25A22, CPT2, MAOB, AQP7P3, GABPA, TACO1, TFRC, ACTC1, CLEC16A, PLEK, ACAA2, ACAD11, PSG9, XRCC6, DRAM2, ARFGEF1, OSMR, ACO1, FAM107A, STARD5, RFLNB, BCL3,
PNPLA8, CEBPB, NT5DC2, MRS2, MYZAP, EPS8, SFXN5, TMEM94, IL15RA, C3AR1, NUDT12, AHSG, ABCB10, CYTH4, PGK1, NRP1, FAH, LDHD, ABCA1, PMPCA, PIK3R5, CLYBL, ADIG, TNNI3, DIO2,
DHDH, SUCLG1, PSG8, HK2, MRPL47, HADHB, ALPL, LACC1, SH3KBP1, SLC7A7, ERMP1, COG4, PGAM4, TRARG1, CYP2E1, PYURF, NR4A2, ORM2, MIPEP, TRAF4, KGD4, CTSB, GPD1, CDKN2C, DLAT,
CRYZ, EHHADH, PCCB, TRIB1, FHL2, APOOL, DDHD1, DDHD2, SRPX, RPEL1, PTP4A1, IDH1, DCUN1D3, SLC25A19, FLCN, PLIN2, LRRC8D, COX10, LAIR2, CIB2, HGF, SLC25A16, ECHDC1, ARHGAP29, ADIPOR2,
LY9, MRPL50, SOAT1, NECTIN2, RASL10B, NCOA4, MMUT, PIK3R1, GPAM, SLC25A39, HRC, NDUFV1, LDB3, UBE4A, MINDY2, GMPS, ADAM8, DAPK1, GHITM, DBT, IDH3A, ACP5, ETFA, NRN1, TBC1D20,
DUSP22, COQ6, PRODH, SCP2, SLC38A12, MAPKAPK3, EGLN1, NCEH1, AHCYL1, SHTN1, MAFB, CLEC10A, GFM1, YBX2, SLC16A2, TMLHE, CMBL, SLC29A3, CD300LB, PFKFB3, FAM13A, HMGB3, PLN, POLR2M, GSTZ1,
CYCS, NRG4, TMEM186, ACSL1, ENDOG, ELOVL6, CSF1R, APOC1, ADRB3, KCTD1, SLC16A1, UCP3, RETN, PDHA1, MRPL19, TIMM21, NRP2, GDA, GPX3, SDHA, KDM5D, RHBDD2, ALAS1, ORMDL3, NDUFV2,
CEACAM1, ELOVL5, HTRA4, MAPKAPK2, SARS2, CHP1, TMEM120B, HIBCH, STXBP2, VAV1, MMGT1, ACSS1, DHRS11, HSD11B1, CEBPA, MTIF2, XDH, PDHB, POGK, SAMM50, PDE8A, APOO, HP, GPRC5B, CLPB,
CIDEC, UCP2, DEPP1, LRG1, LAIR1, RGL1, ADGRF5, MLEC, EDEM1, INPPL1, UBE3C, F13A1, NIPSNAP2, UCP1, CLN5, TBC1D4, PTGR2, CKMT2, LETM1, RHOT2, MECR, NDUFS2, UQCRFS1P1, RB1, ANKEF1,
MRC1, PDHX, IFI27L1, POLDIP2, EDNRA, NID1, CSF2RB, MLF1, DOLK, LPCAT3, ZNRF2, HSPA9, L3HYPDH, ACOT13, CNST, C4B, LYN, CXCL13, PRKACA, UHMK1, TIMMDC1, DNAJA3, APMAP, ACLY, C3,
TNFAIP2, TPPP, PNPLA2, ALDH9A1, ASNS
